phosphates
Homo sapiens, Harmonizome dataset Phosphosite Textmining Biological Term Annotations

Set type: biological term
Association: protein-biological term associations by occurrence of biological term in abstracts of publications describing phosphosite on protein
Measurement: association by text-mining

Genes (100):
SPTBN1, PLCG1, SPIN1, PTGES3, ALK, PRH2, SDC2, GYS1, PGR, SPN, CD3G, CDKN1B, IL1R1, PRKACA, NOS3, KCNH2, APP, MAPT, HSF1, DNM1, PKD2, SPTB, GNB1, JUN, NHERF1,
SRC, EIF4E, PRL, DAPK3, TUBB3, CACNB2, CGB3, CDK2, IBSP, AKT1, SLC2A4, CREBBP, IGFBP1, MET, TP53, RHO, PDHA1, PTMA, RELA, PLCD1, POLR2A, UBA1, CDK1, AHR, ALDOA,
UGT2B7, RRN3, H3C1, PLG, SELP, RPS6KB1, PKLR, PDGFRB, IRAK4, BCL2, IGFBP3, KIT, CDC25A, PDGFRA, ABCB1, ATP2B4, NTRK2, NEFM, DUT, HCLS1, STAT5A, PFKFB1, ACACB, SYN1, ADCY2,
H1-1, BAX, DCK, ESR1, HSPB6, PSMA2, TH, HRH1, MAPK1, ALDOB, MUSK, H1-2, NEFL, NME1, PLN, DNM3, INSR, TNNI3, SLC12A2, GNAQ, ELK1, OPRM1, PTPN7, PENK, SNCA
